Organism: Caenorhabditis elegans
Source: WormEnrichr library Coexpression Predicted GO Biological Process 2018
Set type: genes predicted for the term from their co-expression with genes already linked to it

Genes (166):
C11D2.7, mrpl-23, mrps-11, rpl-34, eif-3.F, F09E5.3, dhhc-12, atp-5, F53C3.1, F58F12.1, timm-23, tin-9.1, cox-7C, bckd-1A, mrpl-55, mrps-2, mrps-17, F45H10.2, rpl-22, tin-10, B0250.5, ucr-1, F37A4.5, F52C12.2, lmtr-2,
ZK970.8, spe-17, mrps-15, pas-1, gsto-1, mrpl-58, tomm-7, ndus-8, swt-7, rps-15, ech-7, cyn-3, dnj-9, pas-7, F37F2.2, mrpl-47, rpl-26, nduv-2, tag-344, mrps-21, ndua-7, sod-2, T02H6.11, ndab-1, cox-6A,
rps-9, his-70, mev-1, pbs-4, C01G10.7, mai-2, pgk-1, ttbk-2.1, ZK945.8, cri-3, mtss-1, mrps-16, trx-4, daf-41, mrpl-2, tufm-1, psme-3, asg-2, mrpl-41, prdx-6, emg-1, pbs-3, coq-5, mrpl-13, ndub-3,
etfa-1, cbs-2, phb-1, dpm-1, mrpl-20, C18H7.4, ndab-2, manf-1, T27E9.2, tufm-2, mrpl-39, rps-19, djr-1.1, znf-593, tomm-20, kin-24, scrm-6, cox-17, F56B3.11, ddp-1, kat-1, mppa-1, har-1, tag-191, rps-16,
nduf-9, C47G2.3, C14B9.10, rab-6.1, ech-5, asg-1, mppb-1, mrpl-11, tsfm-1, romo-1, nduf-7, tin-44, K09E4.1, fog-3, cyc-2.1, ran-4, let-754, tomm-40, ife-1, mrpl-16, C43E11.9, oatr-1, vha-1, aat-6, mrps-12,
eif-3.K, C34C12.8, sdhd-1, pas-2, F25G6.8, F52B11.2, mrps-7, mrps-18A, mrps-24, arx-5, cblc-1, lpd-8, Y53G8AR.8, wah-1, dbt-1, timm-17B.1, mrps-9, mrpl-10, phb-2, pas-6, mrpl-24, W04C9.2, hrg-4, mdh-2, sucl-2,
Y39B6A.34, sec-61.B, mrps-18B, tin-13, Y47D3A.21, natb-1, ciao-1, atad-3, Y116A8C.30, F40A3.3, nduf-6, daf-31, cox-15, bckd-1B, Y22D7AL.10, ubc-13

Gene set: mitochondrial transport (GO:0006839)
